# acetylserotonin O-methyltransferase activity

Organism: Xenopus tropicalis
Source: Gene Ontology annotations
Aspect: molecular function
Evidence codes: IBA biological aspect of ancestor; IEA electronic annotation

Catalysis of the reaction: S-adenosyl-L-methionine + N-acetylserotonin = S-adenosyl-L-homocysteine + melatonin. Melatonin is also known as N-acetyl-5-methoxytryptamine.

Genes annotated directly (1):
- asmt (acetylserotonin O-methyltransferase): enables, IEA; IBA

Identifier: GO:0017096
Parent terms: is a O-methyltransferase activity; is a S-adenosylmethionine-dependent methyltransferase activity
